Organism: Rattus norvegicus
Source: Gene Ontology annotations
Aspect: biological process
Evidence codes: IEA electronic annotation; IEP expression pattern; IMP mutant phenotype; ISO sequence orthology; ISS sequence or structural similarity

Genes annotated directly (12):
- Adrm1 (ADRM1 26S proteasome ubiquitin receptor): involved in, ISO
- Fadd (Fas associated via death domain): involved in, ISS; IEA; ISO
- Foxe1 (forkhead box E1): involved in, ISO
- Foxi3 (forkhead box I3): involved in, ISO
- Foxn1 (forkhead box N1): acts upstream of or within, ISO | involved in, IMP PMID:8790387
- Hnrnpk (heterogeneous nuclear ribonucleoprotein K): involved in, IEP PMID:16488668
- Nr1h3 (nuclear receptor subfamily 1, group H, member 3): involved in, IEP PMID:17341476
- Prkdc (protein kinase, DNA-activated, catalytic subunit): involved in, IMP PMID:22981234
- Psmb9 (proteasome 20S subunit beta 9): involved in, IEP PMID:18457575
- Ripk3 (receptor-interacting serine-threonine kinase 3): involved in, ISS; ISO
- Shh (sonic hedgehog signaling molecule): involved in, ISS; ISO
- Tbx1 (T-box transcription factor 1): acts upstream of or within, ISO | involved in, ISO

Genes annotated directly: involved in, IEA; ISO (5):
Hes1 Ephb3 Fgf10 Zbtb1 Hand2

Genes annotated directly: acts upstream of or within, ISO (46):
- Bcl2 (BCL2, apoptosis regulator)
- Mapk3 (mitogen activated protein kinase 3)
- Atm (ATM serine/threonine kinase)
- Mad1l1 (mitotic arrest deficient 1 like 1)
- Tyr (tyrosinase)
- Gata3 (GATA binding protein 3)
- Psen2 (presenilin 2)
- Abl1 (ABL proto-oncogene 1, non-receptor tyrosine kinase)
- Apc (APC regulator of WNT signaling pathway)
- Cited2 (Cbp/p300 interacting transactivator with ED-rich tail 2)
- Sco1 (synthesis of cytochrome C oxidase 1)
- Carmil2 (capping protein regulator and myosin 1 linker 2)
- Mapk1 (mitogen activated protein kinase 1)
- Six4 (SIX homeobox 4)
- Zmpste24 (zinc metallopeptidase STE24)
- Map2k2 (mitogen activated protein kinase kinase 2)
- Lipa (lipase A, lysosomal acid type)
- Tgfbr1 (transforming growth factor, beta receptor 1)
- Mafb (MAF bZIP transcription factor B)
- Hoxa3 (homeobox A3)
- Nfatc3 (nuclear factor of activated T-cells 3)
- Pbx1 (PBX homeobox 1)
- Ccnb2 (cyclin B2)
- Ikzf1 (IKAROS family zinc finger 1)
- Myb (MYB proto-oncogene, transcription factor)
- Braf (B-Raf proto-oncogene, serine/threonine kinase)
- Crkl (CRK like proto-oncogene, adaptor protein)
- Pax1 (paired box 1)
- Map2k1 (mitogen activated protein kinase kinase 1)
- Slc46a2 (solute carrier family 46, member 2)
- Srf (serum response factor)
- Asxl1 (ASXL transcriptional regulator 1)
- Lmo4 (LIM domain only 4)
- Psen1 (presenilin 1)
- Ctnnb1 (catenin beta 1)
- Bcl2l11 (Bcl2-like 11)
- Six1 (SIX homeobox 1)
- Cacnb4 (calcium voltage-gated channel auxiliary subunit beta 4)
- Fgf3 (fibroblast growth factor 3)
- Ctc1 (CST telomere replication complex component 1)
- Bcl11b (BCL11 transcription factor B)
- Rag1 (recombination activating 1)
- Prdx2 (peroxiredoxin 2)
- Jarid2 (jumonji and AT-rich interaction domain containing 2)
- Raf1 (Raf-1 proto-oncogene, serine/threonine kinase)
- Coa5 (cytochrome C oxidase assembly factor 5)

Further genes annotated to more specific terms (1):
- Aire (autoimmune regulator)

GO term: thymus development
The process whose specific outcome is the progression of the thymus over time, from its formation to the mature structure. The thymus is a symmetric bi-lobed organ involved primarily in the differentiation of immature to mature T cells, with unique vascular, nervous, epithelial, and lymphoid cell components.
Identifier: GO:0048538
Parent terms: is a hematopoietic or lymphoid organ development; is a gland development
Child terms with annotated genes: thymus epithelium morphogenesis (2)
